purine ribonucleoside monophosphate biosynthetic process
Homo sapiens, Harmonizome dataset GO Biological Process Annotations 2023

The chemical reactions and pathways resulting in the formation of purine ribonucleoside monophosphate, a compound consisting of a purine base linked to a ribose sugar esterified with phosphate on the sugar. (Gene Ontology, GO_0009168)

Link: http://amigo.geneontology.org/amigo/term/GO_0009168
Set type: biological process
Association: gene-biological process associations from curated gene annotations
Measurement: association by literature curation

Genes (12):
AMPD3, ADSL, PAICS, ADSS2, GMPS, ATIC, GART, NUDT2, ADSS1, AMPD2, AMPD1, PFAS
